barrett's esophagus
Homo sapiens, Harmonizome dataset DISEASES Text-mining Gene-Disease Association Evidence Scores

Metaplasia of the lower esophagus that is characterized by replacement of squamous epithelium with columnar epithelium, occurs especially as a result of chronic gastroesophageal reflux, and is associated with an increased risk for esophageal carcinoma. (BRENDA Tissue and Enzyme Source Ontology, BTO_0003427)

Set type: disease
Association: gene-disease associations from automated text-mining of biomedical literature
Measurement: association by text-mining

Genes (67):
DNAJC22, ATN1, RTRAF, MYG1, CEBPD, GLTP, FGD1, COLEC12, NIN, DAO, GLRA2, SHKBP1, HSF2, IL4I1, LDB1, SQLE, QKI, IFNL2, GNPTAB, ATAD2, CBFA2T3, TAF8, ATG4C, IFNL1, ELOVL6,
SHC2, CREB1, MX1, FDFT1, NGF, PYCR1, GFER, FES, DCLK3, KLK15, DHX9, KRT15, SERPINA2, ADRB2, NSD2, HSD17B6, SIRPA, CETP, CDR2, MGAT4C, SOD1, TGM4, KRT5, EXTL3, LOXL1,
CENPV, TYR, HSF1, SELPLG, CYBA, PYY, TRIM21, SMARCA4, SMARCA2, CTSL, C4A, NFAT5, MGAM, IFNL3, MTR, KRT14, CTSC
